typhoid fever
Danio rerio, Alliance of Genome Resources disease annotations

A primary bacterial infectious disease that is a communicable systemic illness, has material basis in Salmonella enterica subsp enterica serovar Typhi, which is transmitted by ingestion of food or water contaminated with the feces of an infected person. The infection has symptom fever, has symptom diarrhea, has symptom prostration, has symptom headache, has symptom splenomegaly, has symptom liver enlargement, has symptom eruption of rose-colored spots, and has symptom leukopenia.

Identifier: DOID:13258
Synonyms: Abdominal Typhus; Enteric Fever; enteric fevers; Typhoid; Typhoid Fevers; typhoids
Parent terms: is a salmonellosis
Evidence codes: IEA electronic annotation

Associated genes (9):
- cftr (CF transmembrane conductance regulator): implicated via orthology, IEA based on CFTR (Hsa)
- lta (lymphotoxin alpha (TNF superfamily, member 1)): implicated via orthology, IEA based on LTA (Hsa)
- mhc2d8.45b1 (major histocompatibility complex class II d8.45b1): implicated via orthology, IEA based on HLA-DQB1 (Hsa), HLA-DRB1 (Hsa)
- mhc2dab (major histocompatibility complex class II DAB gene): implicated via orthology, IEA based on HLA-DQB1 (Hsa), HLA-DRB1 (Hsa)
- mhc2dbb (major histocompatibility complex class II DBB gene): implicated via orthology, IEA based on HLA-DQB1 (Hsa), HLA-DRB1 (Hsa)
- mhc2dcb (major histocompatibility complex class II DCB gene): implicated via orthology, IEA based on HLA-DQB1 (Hsa), HLA-DRB1 (Hsa)
- mhc2dgb (major histocompatibility complex class II DGB gene): implicated via orthology, IEA based on HLA-DQB1 (Hsa), HLA-DRB1 (Hsa)
- tnfa (tumor necrosis factor a (TNF superfamily, member 2)): implicated via orthology, IEA based on LTA (Hsa), TNF (Hsa)
- tnfb (tumor necrosis factor b (TNF superfamily, member 2)): implicated via orthology, IEA based on LTA (Hsa), TNF (Hsa)
